# PMC9279158-41588 2022 1100 MOESM3 ESM.xlsx-Supplementary Table 10-Schutte 5-FU PDX S STK36

Organism: Homo sapiens
Source: Enrichr library Rummagene kinases
Set type: gene sets mined from supplementary tables of open-access papers
Resource: https://rummagene.com/

Genes (91):
- GNAI1 (G protein subunit alpha i1)
- RBMS1 (RNA binding motif single stranded interacting protein 1)
- PLCG2 (phospholipase C gamma 2)
- PLAG1 (PLAG1 zinc finger)
- ASNS (asparagine synthetase (glutamine-hydrolyzing))
- POLR2J2 (RNA polymerase II subunit J2)
- SIX2 (SIX homeobox 2)
- SLC39A13 (solute carrier family 39 member 13)
- NPTX2 (neuronal pentraxin 2)
- GRINA (glutamate ionotropic receptor NMDA type subunit associated protein 1)
- GTF3A (general transcription factor IIIA)
- CMTR1 (cap methyltransferase 1)
- MAN2C1 (mannosidase alpha class 2C member 1)
- GPR153 (G protein-coupled receptor 153)
- LAT2 (linker for activation of T cells family member 2)
- TMEM198 (transmembrane protein 198)
- PFN2 (profilin 2)
- NEU1 (neuraminidase 1)
- PDK4 (pyruvate dehydrogenase kinase 4)
- PIWIL1 (piwi like RNA-mediated gene silencing 1)
- THEMIS2 (thymocyte selection associated family member 2)
- PABPC4 (poly(A) binding protein cytoplasmic 4)
- UPK3BL1 (uroplakin 3B like 1)
- RARRES2 (retinoic acid receptor responder 2)
- L3MBTL1 (L3MBTL histone methyl-lysine binding protein 1)
- DPH7 (diphthamide biosynthesis 7)
- CYP2W1 (cytochrome P450 family 2 subfamily W member 1)
- GSS (glutathione synthetase)
- PRAF2 (PRA1 domain family member 2)
- AFMID (arylformamidase)
- SCAMP5 (secretory carrier membrane protein 5)
- SUPT7L (SPT7 like, STAGA complex subunit gamma)
- SEMA3A (semaphorin 3A)
- DMAP1 (DNA methyltransferase 1 associated protein 1)
- TTI1 (TELO2 interacting protein 1)
- HSPB6 (heat shock protein family B (small) member 6)
- STMN3 (stathmin 3)
- CPNE1 (copine 1)
- CACNG4 (calcium voltage-gated channel auxiliary subunit gamma 4)
- CHN2 (chimerin 2)
- CLGN (calmegin)
- L1CAM (L1 cell adhesion molecule)
- KYAT1 (kynurenine aminotransferase 1)
- PLCG1 (phospholipase C gamma 1)
- FJX1 (four-jointed box kinase 1)
- ASXL1 (ASXL transcriptional regulator 1)
- KLHL42 (kelch like family member 42)
- GIGYF1 (GRB10 interacting GYF protein 1)
- OBP2A (odorant binding protein 2A)
- FTL (ferritin light chain)
- STX16 (syntaxin 16)
- CPLX2 (complexin 2)
- QSOX2 (quiescin sulfhydryl oxidase 2)
- DDX43 (DEAD-box helicase 43)
- CEP250 (centrosomal protein 250)
- AOPEP (aminopeptidase O (putative))
- CBFA2T2 (CBFA2/RUNX1 partner transcriptional co-repressor 2)
- CHD6 (chromodomain helicase DNA binding protein 6)
- CNPY3 (canopy FGF signaling regulator 3)
- PLAU (plasminogen activator, urokinase)
- MME (membrane metalloendopeptidase)
- GATAD1 (GATA zinc finger domain containing 1)
- IRS2 (insulin receptor substrate 2)
- SLC25A27 (solute carrier family 25 member 27)
- S100A2 (S100 calcium binding protein A2)
- SMARCA1 (SNF2 related chromatin remodeling ATPase 1)
- FBXO2 (F-box protein 2)
- OBP2B (odorant binding protein 2B)
- RBM39 (RNA binding motif protein 39)
- CYB5B (cytochrome b5 type B)
- TAS1R3 (taste 1 receptor member 3)
- POLR2J (RNA polymerase II subunit J)
- PRF1 (perforin 1)
- BCL6 (BCL6 transcription repressor)
- PABPC1L (poly(A) binding protein cytoplasmic 1 like)
- DXO (decapping exoribonuclease)
- POLR2J3 (RNA polymerase II subunit J3)
- RHBDD2 (rhomboid domain containing 2)
- MUTYH (mutY DNA glycosylase)
- JMJD7-PLA2G4B (JMJD7-PLA2G4B readthrough)
- ANXA6 (annexin A6)
- MYRIP (myosin VIIA and Rab interacting protein)
- LAMP1 (lysosome associated membrane protein 1)
- MPV17 (mitochondrial inner membrane protein MPV17)
- SLC9A8 (solute carrier family 9 member A8)
- PLA2G4B (phospholipase A2 group IVB)
- PACS2 (phosphofurin acidic cluster sorting protein 2)
- WDR35 (WD repeat domain 35)
- MCRIP1 (MAPK regulated corepressor interacting protein 1)
- SOX2 (SRY-box transcription factor 2)
- PRSS33 (serine protease 33)

Study: PMC9279158
